# truncations of AMER1 destabilize the destruction complex

Organism: Homo sapiens
Source: Harmonizome dataset Reactome Pathways 2014
Set type: pathway

Genes (82):
AMER1, APC, AXIN1, AXIN2, BTRC, CSNK1A1, CTBP1, CTBP2, CTNNB1, CUL1, FRAT1, FRAT2, GSK3B, HDAC1, LEF1, PPP2CA, PPP2CB, PPP2R1A, PPP2R1B, PPP2R5A, PPP2R5B, PPP2R5C, PPP2R5D, PPP2R5E, PSMA1,
PSMA2, PSMA3, PSMA4, PSMA5, PSMA6, PSMA7, PSMA8, PSMB1, PSMB10, PSMB11, PSMB2, PSMB3, PSMB4, PSMB5, PSMB6, PSMB7, PSMB8, PSMB9, PSMC1, PSMC2, PSMC3, PSMC4, PSMC5, PSMC6, PSMD1,
PSMD10, PSMD11, PSMD12, PSMD13, PSMD14, PSMD2, PSMD3, PSMD4, PSMD5, PSMD6, PSMD7, PSMD8, PSMD9, PSME1, PSME2, PSME3, PSME4, PSMF1, RBX1, RPS27A, SKP1, TCF7, TCF7L1, TCF7L2, TLE1,
TLE2, TLE3, TLE4, TLE5, UBA52, UBB, UBC

Link: http://www.reactome.org/PathwayBrowser/#/R-HSA-5467348
